HRPT-related hyperuricemia
Caenorhabditis elegans, Alliance of Genome Resources disease annotations

A hyperuricemia characterized by excessive purine production often resulting in renal stones, uric acid nephropathy, and renal obstruction that has material basis in hemizygous mutation in the HPRT1 gene on chromosome Xq26.2-q26.3.

Identifier: DOID:0112127
Synonyms: Gout, HPRT-Related; HPRT deficiency, grade I; HPRT-related hyperuricemia; hypoxanthine guanine phosphoribosyltransferase 1 deficiency, partial; hypoxanthine guanine phosphoribosyltransferase deficiency, grade I; hypoxanthine guanine phosphoribosyltransferase partial deficiency
Parent terms: is a X-linked recessive disease; is a gout; is a hyperuricemia
Evidence codes: IEA electronic annotation

Associated genes (1):
- hprt-1 (Hypoxanthine phosphoribosyltransferase): implicated via orthology, IEA based on HPRT1 (Hsa)
